glycosyl compound biosynthetic process
Homo sapiens, Harmonizome dataset GO Biological Process Annotations 2015

The chemical reactions and pathways resulting in the formation of glycosyl compound. (Gene Ontology, GO_1901659)

Link: http://amigo.geneontology.org/amigo/term/GO:1901659
Set type: biological process

Genes (111):
ACACA, ACACB, ACOT7, ADA, ADA2, ADK, ADSL, ADSS1, ADSS2, AK1, AK2, AK3, AK5, AK9, ALDOA, AMD1, APRT, ATP5F1A, ATP5F1B, ATP5F1C, ATP5F1D, ATP5F1E, ATP5MC1, ATP5MC2, ATP5MC3,
ATP5ME, ATP5MF, ATP5MG, ATP5MGL, ATP5PB, ATP5PD, ATP5PF, ATP5PO, ATP6V0A1, ATP6V0A2, ATP6V0A4, CAD, CDA, CHCHD10, CMPK1, COASY, CTPS1, CTPS2, DCAKD, DCK, DCTD, DHFR2, DHODH, DMAC2L, DPYD,
DUT, GMPS, GUK1, HPRT1, IMPDH1, IMPDH2, LDHC, MAPDA, MAT1A, MAT2A, MAT2B, MT-ATP6, MT-ATP8, MTAP, NIPSNAP2, NME1, NME3, NME4, NME5, NME6, NME7, NME8, NME9, NT5E, PANK1,
PANK2, PANK3, PANK4, PAPSS1, PAPSS2, PKLR, PPCDC, PPCS, PRKAG2, PRPS2, PRTFDC1, QTRT1, QTRT2, RP2, SLC25A13, SLC26A1, SLC26A2, SLC35B2, SLC35B3, STOML2, SURF1, TCIRG1, TGFB1, TK1, TK2,
TYMP, TYMS, TYW5, UCK1, UCK2, UCKL1, UMPS, UPP1, UPP2, UPRT, VPS9D1
